Organism: Homo sapiens
Source: Harmonizome dataset Pathway Commons Protein-Protein Interactions
Set type: interacting protein
Association: protein-protein associations from low-throughput or high-throughput protein-protein interaction data
Measurement: association by data aggregation

Genes (184):
MED27, STN1, SMAD2, TAF7, TARDBP, DDX39B, GPN3, UBC, TTN, POLR2B, NONO, POLR2J, BCL6, TRMT112, POLR2K, EEF1A1, MSH6, MED23, SREBF2, HNRNPF, MED20, HSPA9, MED31, POLR2G, MED26,
MED7, TRMT13, AZGP1, CBX4, MED12, PPIG, CLU, MED15, TAF10, TAF15, HNRNPM, ANAPC2, CDK9, NOL8, TAF1, MED21, THRA, POLR2E, P3H1, NUMA1, ANAPC1, RECQL5, CCNT2, NOC4L, AHCTF1,
EIF4A1, MED17, KPNA2, SKP1, MED10, KPNA4, SRSF3, HDAC6, MYBBP1A, CCT3, SNRPD1, DDX50, MED18, SMC4, PARP1, ARPC2, MED24, POLR2A, SMAD3, DDX21, MED25, ZBTB9, ZNF281, BAG2, ZCCHC10,
AIFM1, DDX31, DDX20, P4HB, DNAJA1, MED13L, MED4, TAF6, HSPD1, PIP, RARA, HAUS7, TAF2, HERC2, DICER1, ZC3H13, SREBF1, DNM2, CUL1, DDX52, ACAD8, AFF1, VDR, PRPF19, MED19,
DCD, ANAPC5, SUZ12, POLR2D, RUVBL1, MED14, PTBP1, CDK19, EAF1, ESR2, ELL, MED28, MED16, POLR2H, DIMT1, EAF2, HSPA1L, RPAP2, CCT4, PNN, RSL1D1, DNALI1, TADA2A, RANGAP1, CDK11B,
U2SURP, CREBBP, CCNT1, KANSL3, TAF4, MED1, CDK8, AFF4, DDB1, TCOF1, POLR2I, HCFC1, NOP58, ESR1, MED22, POLR2L, CHD9, PRP4K, NOLC1, MED13, MED30, RNPS1, UBR5, CTDP1, FBL,
CCAR1, SMAD1, DDX3X, ELL2, FBXW7, LMNA, CCNC, MED9, GCN1, MED29, NOP56, EHMT2, TAF5, ACIN1, ERC1, RBM39, SMARCA4, SMN2, IPO4, TAF4B, LUC7L3, APOD, UBTF, POLR2F, CDC23,
TMLHE, MED8, MED11, CMSS1, UBB, POLR2C, EXOC4, NPM1, TMPO

Set: MED6
mediator complex subunit 6.  (NCBI Entrez Gene Database, 10001)
Link: http://www.ncbi.nlm.nih.gov/gene/10001
